Organism: Homo sapiens
Source: miEAA, HMDD precursor

microRNAs (9):
hsa-mir-16-2, hsa-mir-223, hsa-mir-194-2, hsa-mir-375, hsa-mir-16-1, hsa-mir-122, hsa-mir-15b, hsa-mir-194-1, hsa-mir-221

microRNA set: Liver Failure
